Compounds and their targets, DrugCentral
Organism: Neosartorya fumigata

clotrimazole: 14-alpha sterol demethylase (cyp51B; pKd 6.99; enzyme)
fluconazole: 14-alpha sterol demethylase (cyp51B; pKd 5.39; enzyme)
ibrexafungerp: 1,3-Beta-D-glucan-UDP glucosyltransferase (FKS; inhibitor; mechanism of action; pIC50 8.97; enzyme)
itraconazole: 14-alpha sterol demethylase (cyp51B; pKd 7.51; enzyme)
posaconazole: 14-alpha sterol demethylase (cyp51B; pKd 7.14; enzyme)
voriconazole: 14-alpha sterol demethylase (cyp51B; pKd 6.37; enzyme)
